GO term: cGMP binding
Species: Caenorhabditis elegans
Database: Gene Ontology annotations
Description: Binding to cGMP, the nucleotide cyclic GMP (guanosine 3',5'-cyclophosphate).
Identifier: GO:0030553
Synonyms: 3',5' cGMP binding; 3',5'-cGMP binding; cyclic GMP binding
Parent terms: is a cyclic nucleotide binding; is a guanyl ribonucleotide binding; is a anion binding
Aspect: molecular function
Evidence codes: IBA biological aspect of ancestor; NAS non-traceable author statement

Genes annotated directly (1):
- tax-4 (Cyclic nucleotide-gated channel): enables, NAS PMID:8893027; IBA

Genes annotated directly: enables, IBA (5):
- che-6 (Cyclic nucleotide-binding domain-containing protein)
- cng-1 (Cyclic nucleotide-binding domain-containing protein)
- cng-2 (Cyclic nucleotide-binding domain-containing protein)
- cng-3 (Cyclic nucleotide-binding domain-containing protein)
- tax-2 (Cyclic nucleotide-binding domain-containing protein)
